calcium-dependent activation of synaptic vesicle fusion
Rattus norvegicus, Gene Ontology annotations

The regulatory process by which increased cytosolic calcium levels lead to the the fusion of synaptic vesicles with the presynaptic active zone membrane by bringing primed synaptic vesicle membrane into contact with membrane presynaptic active zone membrane.

Identifier: GO:0099502
Parent terms: is a positive regulation of synaptic vesicle fusion to presynaptic active zone membrane; part of synaptic vesicle exocytosis
Aspect: biological process
Evidence codes: IBA biological aspect of ancestor; IDA direct assay; IEA electronic annotation; IGI genetic interaction; IMP mutant phenotype; ISO sequence orthology

Genes annotated directly (8):
- Doc2a (double C2 domain alpha): involved in, IDA (occurs in glutamatergic synapse; occurs in hippocampal formation) PMID:22036572; IMP (occurs in glutamatergic synapse; occurs in hippocampal formation) PMID:22036572; IBA; IEA; 1 more
- Doc2b (double C2 domain beta): involved in, IDA (occurs in glutamatergic synapse; occurs in hippocampal formation) PMID:22036572; IMP (occurs in glutamatergic synapse; occurs in hippocampal formation) PMID:22036572; IBA; ISO
- Stxbp1 (syntaxin binding protein 1): involved in, IGI with RGDID:3803 PMID:22810233
- Syt1 (synaptotagmin 1): involved in, IDA PMID:22229667; IDA PMID:23663838; IDA PMID:24973220; IBA; 2 more
- Syt2 (synaptotagmin 2): involved in, IBA; ISO
- Syt7 (synaptotagmin 7): involved in, IBA; ISO
- Syt9 (synaptotagmin 9): involved in, ISO
- Vamp2 (vesicle-associated membrane protein 2): involved in, IDA PMID:23663838

Genes annotated directly: involved in, IBA (7):
Rph3a, Rph3al, Syt11, Syt13, Syt4, Syt5, Syt8
